Disease: von Hippel-Lindau disease
Species: Homo sapiens
Database: Alliance of Genome Resources disease annotations
Description: An autosomal dominant disorder caused by mutations in a tumor suppressor gene. This syndrome is characterized by abnormal growth of small blood vessels leading to a host of neoplasms. They include HEMANGIOBLASTOMA in the RETINA; CEREBELLUM; and SPINAL CORD; PHEOCHROMOCYTOMA; pancreatic tumors; and renal cell carcinoma (see CARCINOMA, RENAL CELL). Common clinical signs include HYPERTENSION and neurological dysfunctions.
Identifier: DOID:14175
Synonyms: angiomatosis retinae; Familial Cerebelloretinal Angiomatosis; familial cerebello retinal angiomatosis; Hippel-Lindau disease; Hippel-Lindau syndrome; Lindau's disease
Parent terms: is a hemangioblastoma; is a Neurocutaneous Syndromes; is a Angiomatosis
Evidence codes: IAGP association of genotype and phenotype; IEA electronic annotation; IEP expression pattern

Associated genes (6):
- CCND1 (cyclin D1): implicated, IAGP
- MMP3 (matrix metallopeptidase 3): implicated, IAGP PMID:19551141
- VHLL (VHL like): implicated via orthology, IEA based on Vhl (Dme), vhl (Dre)
- EPAS1 (endothelial PAS domain protein 1): marker, IEP PMID:22299048
- VHL (von Hippel-Lindau tumor suppressor): implicated, IAGP | implicated via orthology, IEA based on Vhl (Dme), Vhl (Mmu), vhl (Dre), vhl-1 (Cel)
- SLC18A1 (solute carrier family 18 member A1): marker, IEP PMID:16189177
